Organism: Aspergillus nidulans FGSC A4
Source: Gene Ontology annotations
Aspect: molecular function
Evidence codes: IEA electronic annotation; ISS sequence or structural similarity

Genes annotated directly (1):
- pol2: enables, IEA; ISS

Genes annotated directly: enables, IEA (6):
- ANIA_10755
- ANIA_06114
- ANIA_01231
- ANIA_04789
- ANIA_03753 (telomerase reverse transcriptase)
- ANIA_07325

Further genes annotated to more specific terms (27):
ANIA_04797, ANIA_05254, ANIA_05620, ANIA_04678, ANIA_02670, ANIA_02635, ANIA_02616, ANIA_02446, ANIA_08576, ANIA_10256, ANIA_07845, ANIA_08648, ANIA_02796, ANIA_07308, ANIA_00368, ANIA_03909, ANIA_10649, ANIA_05227, ANIA_00376, ANIA_05470, ANIA_02711, ANIA_02724, ANIA_02714, ANIA_00040, ANIA_03373,
ANIA_02661, ANIA_04289

GO term: DNA polymerase activity
Catalysis of the reaction: a 2'-deoxyribonucleoside 5'-triphosphate + DNA(n) = diphosphate + DNA(n+1).
Identifier: GO:0034061
Parent terms: is a nucleotidyltransferase activity; is a catalytic activity, acting on DNA
Child terms with annotated genes: DNA-directed DNA polymerase activity (32); RNA-directed DNA polymerase activity (21)
